# Dendritic cell, Lung, Lung Cancer

Organism: Mus musculus
Source: CellMarker 2.0
Tissue: Lung
Condition: Lung Cancer

Marker genes (6):
- Cadm1 (cell adhesion molecule 1): experiment (PMID 32392463)
- Clec9a (C-type lectin domain family 9, member a): experiment (PMID 32392463)
- Dpp4 (dipeptidylpeptidase 4): experiment (PMID 32392463)
- Irf8 (interferon regulatory factor 8): experiment (PMID 32392463)
- Xcr1 (chemokine (C motif) receptor 1): experiment (PMID 32392463)
- Zbtb46 (zinc finger and BTB domain containing 46): experiment (PMID 32392463)

Cell Ontology: CL:0000451
Papers: Inflammatory Type 2 cDCs Acquire Features of cDC1s and Macrophages to Orchestrate Immunity to Respiratory Virus Infection. Immunity 2020 (PMID 32392463)
